agenesis of the corpus callosum with peripheral neuropathy
Danio rerio, Alliance of Genome Resources disease annotations

A neurodegenerative disease characterized by autosomal recessive inheritance with early onset of severe sensory-motor polyneuropathy, variable degree of agenesis of the corpus callosum, amyotrophy, hypotonia, and cognitive impairment that has material basis in homozygous or compound heterozygous mutation in the SLC12A6 gene on chromosome 15q14.

Identifier: DOID:0090003
Synonyms: ACCPN; agenesis of corpus callosum with neuronopathy; agenesis of corpus callosum with peripheral neuropathy; Agenesis of Corpus Callosum with Polyneuropathy; Andermann syndrome; Charlevoix disease
Parent terms: is a autosomal recessive disease; is a neurodegenerative disease; is a neuropathy; is a Agenesis of Corpus Callosum
Evidence codes: IEA electronic annotation

Associated genes (1):
- slc12a6 (solute carrier family 12 member 6): implicated via orthology, IEA based on SLC12A6 (Hsa), Slc12a6 (Mmu)
